GO term: organophosphate catabolic process
Species: Candida albicans SC5314
Database: Gene Ontology annotations
Description: The chemical reactions and pathways resulting in the breakdown of organophosphates, any phosphate-containing organic compound.
Identifier: GO:0046434
Synonyms: organophosphate breakdown; organophosphate catabolism; organophosphate degradation
Parent terms: is a catabolic process; is a organophosphate metabolic process
Child terms with annotated genes: phospholipid catabolic process (10); glycerol-3-phosphate catabolic process (2); deoxyribose phosphate catabolic process (1); inositol phosphate catabolic process (1); nucleoside phosphate catabolic process (29)
Aspect: biological process
Evidence codes: IEA electronic annotation

Genes annotated directly (1):
- PHO112 (Pho112p): acts upstream of or within, IEA

Further genes annotated to more specific terms (41):
- CAALFM_C602410WA (NAD(+) diphosphatase)
- HAM1 (nucleoside triphosphate pyrophosphohydrolase)
- GDA1 (guanosine diphosphatase)
- GLK1 (glucokinase)
- PLB1 (Plb1p)
- GDE1 (glycerophosphocholine phosphodiesterase)
- CAALFM_C210630WA (uncharacterized protein)
- TDH3 (glyceraldehyde-3-phosphate dehydrogenase (phosphorylating))
- SPO1 (putative carboxylic ester hydrolase)
- PLB4.5 (Plb4.5p)
- TPI1 (triose-phosphate isomerase)
- HXK1 (hexokinase 1)
- GND1 (phosphogluconate dehydrogenase (decarboxylating))
- PFK1 (6-phosphofructokinase subunit alpha)
- PLD1 (phospholipase D)
- CAALFM_C406230CA (apyrase)
- HXK2 (hexokinase 2)
- CAALFM_C504360CA (nucleotidase)
- GPM1 (phosphoglycerate mutase)
- PGK1 (phosphoglycerate kinase)
- CDC19 (pyruvate kinase)
- ATG15 (triglyceride lipase)
- ENO1 (phosphopyruvate hydratase)
- CAALFM_C502220CA (polyphosphatase)
- GLK4 (Glk4p)
- DUT1 (bifunctional dITP/dUTP diphosphatase)
- PLB5 (Plb5p)
- GPM2 (Gpm2p)
- PFK2 (6-phosphofructokinase subunit beta)
- HNT2 (bis(5'-adenosyl)-triphosphatase)
- PGI1 (glucose-6-phosphate isomerase)
- PDE1 (3',5'-cyclic-nucleotide phosphodiesterase PDE1)
- GPD1 (glycerol-3-phosphate dehydrogenase (NAD(+)))
- FBA1 (fructose-bisphosphate aldolase)
- CAALFM_C204340CA (gluconokinase)
- PLB3 (lysophospholipase)
- HPD1 (Hpd1p)
- CAALFM_C602420WA (phosphatidylglycerol phospholipase)
- PCD1 (8-oxo-dGTP diphosphatase)
- GPD2 (Gpd2p)
- PLB2 (Plb2p)
